# ESCRT I complex

Organism: Homo sapiens
Source: Enrichr library Jensen COMPARTMENTS
Set type: proteins located in a subcellular compartment
Resource: http://compartments.jensenlab.org/

Genes (9):
MVB12A, MVB12B, TSG101, UBAP1, UBAP1L, VPS37A, VPS37B, VPS37C, VPS37D
